Gene list: WRNIP1 (part 3 of 4)
Species: Homo sapiens
Database: Harmonizome dataset ENCODE Transcription Factor Targets
Description: Werner helicase interacting protein 1. Werner's syndrome is a rare autosomal recessive disorder characterized by accelerated aging that is caused by defects in the Werner syndrome ATP-dependent helicase gene (WRN). The protein encoded by this gene interacts with the exonuclease-containing N-terminal portion of the Werner protein. This protein has a ubiquitin-binding zinc-finger domain in the N-terminus, an ATPase domain, and two leucine zipper motifs in the C-terminus. It has sequence similarity to replication factor C family proteins and is conserved from E. coli to human. This protein likely accumulates at sites of DNA damage by interacting with polyubiquinated proteins and also binds to DNA polymerase delta and increases the initiation frequency of DNA polymerase delta-mediated DNA synthesis. This protein also interacts with nucleoporins at nuclear pore complexes. Two transcript variants encoding different isoforms have been isolated for this gene. [provided by RefSeq, Jul 2012] (NCBI Entrez Gene Database, 56897)
Link: http://www.ncbi.nlm.nih.gov/gene/56897
Set type: transcription factor
Association: target gene-transcription factor associations by binding of transcription factor near transcription start site of gene
Measurement: transcription factor DNA-binding by ChIP-seq

Genes, continued:
TSPAN19, MDM4, SPATS2L, PREX1, NANS, CEBPE, SRGAP3, GAPDH, HACD1, TOR1AIP2, KTN1, TKT, AP5Z1, TRMT44, KRT19P2, AK8, MAS1, PCED1B, THUMPD2, SEMA4B, VPS16, FCHO2, C11orf71, EME1, NLRX1,
MORN5, CEP120, SHMT2, CSRNP2, FLJ37035, GNAL, PROSER1, USP22, GATC, DNAJC27-AS1, MARCHF6, RSRC1, LYPLA2, CALM2, CPSF3, CORIN, DIPK2A, KPNA4, TRNAU1AP, VPS37C, BST2, IMP3, SMDT1, SYNCRIP, CROT,
RPS11, BICD2, RNASE4, FAM111B, LDAF1, NCOA3, FARP2, SMAD4, G3BP1, ATOSA, DERA, SMYD5, SNORD58A, HELQ, CDKN1A, UBXN2B, PANK2, MYH9, C10orf71, STX6, H2AX, BLTP2, MOAP1, PCDHGA11, PPM1G,
SLC9A1, AFF1, KMO, H2BC11, CCNA2, LRCH3, EFNA5, FKBP1A-SDCBP2, TXN2, ZBTB25, RBM39, CYLD, IARS1, PCYOX1L, CCR1, MIR3175, MIR10A, HCCS, SLC39A13, EPHA4, NEK3, ASPM, PSMA5, UBE2G1, NUDC,
WDR5B, C1orf115, B9D1, RMND5B, DENND1B, CHAF1B, DDN, SNORD31, EXOSC2, NEDD9, RBM27, NEK6, LIN37, WDR93, DENND4A, CHD1, PSTK, SNHG12, RGS2, WDR18, KLHL21, SLC9B1, GKN1, TTC21A, EME2,
MIR1304, ZC3H7B, KCNMB1, THAP9, MCM3AP, CCDC186, MUC12, RAB3A, TMEM74, ARB2A, DEPP1, CPNE1, BBS2, GPN2, FANCA, RPS6KA5, MALSU1, CC2D1B, TPT1, AMFR, CYSRT1, SLC25A11, VSIG4, RDH10, MRFAP1L1,
POLR2L, ACTR3B, SNORD75, CD40, PSME3, MRPS9, TBC1D23, E2F4, TUBGCP4, MT1E, NFIA, KDM3A, PLAG1, NAE1, ICA1L, WDR20, H2BC20P, CYB5R1, INSC, DOLPP1, MTERF1, TMEM266, ELOVL2, MIR4493, SETBP1,
LOC284950, NRAS, TRRAP, NT5C, KRAS, CHTF18, ATP6V0A2, CENPU, AGAP11, ZCRB1, CLCC1, HMGCR, CES2, MBIP, DNAAF8, LRRK2, PRR34, DCLRE1B, RAB20, LOC145845, MIR4526, RPLP2, EIF2AK2, SLC15A4, USPL1,
NDUFS8, NEK8, ARPC4-TTLL3, SARAF, LRRC46, CPPED1, LOC286190, SCAMP1, MYSM1, MIR3190, TDG, SPCS2, LSM12, TMEM183A, LSM14B, SGPP2, OLFML3, RPL22L1, SLBP, ADH5, PTPN2, FH, SNORA57, ST3GAL2, GLIPR1,
CDC42EP3, GMEB2, KLF13, SHBG, GOLPH3, AFAP1L2, MTTP, CDON, SEPTIN2, DIP2B, SENP7, REXO2, MIR920, MIR2861, EPHX2, ARHGAP11A, TOR3A, DHX58, E2F1, VAV3, CCDC106, NDUFB7, SLC30A9, RIMOC1, UQCC1,
C3orf49, RIC8A, TPK1, SMIM20, DOCK7, DYRK3, ATF6B, TPCN2, SNORD60, PUF60, TUFM, FBXW7, PLAGL2, MIEF1, CCN3, CENPL, CORO7, MZB1, TMEM177, TCEAL1, PALMD, NKG7, ZBTB11, PRICKLE4, ATAD1,
SCARB2, GLI4, ARIH2OS, NME1, MITF, CCT3, SNORD28, TPRKB, UGGT1, FZD3, USP40, SMIM7, NME1-NME2, CES3, IFT52, ZFTRAF1, P2RX5, TUBGCP3, H2AZ2, SSR3, CDK1, MADD, BTG1, GNRHR2, NHLRC3,
RBBP6, INO80D, HHLA2, MIR1306, ZEB1-AS1, CEP43, ASXL2, RAPH1, APOLD1, NOC4L, JTB, PLPP5, EVL, SUMO2, HCG25, C16orf54, POLE4, CARHSP1, MARK3, CYP1B1, PTRHD1, PTMS, CRY1, ATP5MC1, GNA13,
SNORD61, RBFA, PLCXD1, DHX40, TNFRSF14, SNRPE, CKAP4, HDGF, DENND11, MCCC1, UHMK1, PLAC8, SLC33A1, CCDC174, QPRT, ATP5F1E, SAP18, PAPSS1, IFIT1, LRP10, EIF2B3, GOLGA2, GLE1, EXD2, GTF2H3,
PLCG1, BCL2L10, IKBKB, CHEK2, REX1BD, AGO4, FNTB, KCNE1, LOC339874, MRPS15, BTF3L4, AP1G2, NDC80, MIR638, B4GALT6, HEY1, TNFRSF10C, EGR3, RECQL5, RIT1, SCAMP2, MST1P2, STAG1, UBAP2L, SLC60A2,
ETFDH, LMAN1, GOLGA8A, TIGD4, TSLIG3C, PIP4K2A, ZNRD2, H2AC20, RAB35, SPATA20, RSF1, CLVS1, GLMP, MIR564, RWDD3, SLX9, DDX59, BBS4, TXNDC9, GLI1, PLIN2, PPAT, LOC100506474, HAVCR2, N4BP2,
GGCT, PAGR1, ABCA11P, ZBED1, TBC1D10C, PIGW, DLG1, NCOA5, CCDC32, FAM167A, EZH2, MGST3, PPWD1, CSF3, GIMAP5, IGSF11, CBR3, ECSIT, HIC1, SLC3A2, CEBPD, RABL6, ODAPH, YIPF1, SEM1,
THEM6, CEACAM1, CKLF, NAB1, HMBOX1, MKKS, DIS3, RPL6, ARSB, CDIN1, BPNT1, NR4A3, CLN8, ACAD8, ZC3H12D, NBPF1, PDP2, GABARAPL2, AKAP10, C1RL, SREBF2, ERCC2, SCRN3, WASHC3, BACC1,
CCDC148, PPIF, AHSG, MIR3913-2, METAP1, NEURL3, HAUS2, TMED1, LY75, KCND2, SLC22A5, B4GALT3, VSIG10, CYBB, PNPLA8, INTS14, CUL2, NUP153, MIEN1, MAP2K7, FOXO1, SNORD34, UFC1, STMP1, DAD1,
BAZ1B, APOBEC3G, KIF1B, RPTN, PAN2, SLC35G2, IL32, HCG11, BTBD19, CHKA, CRCT1, CLK2, CBY1, PRKD2, NDUFA1, APPBP2, MAP4K3, LRFN4, HERC1, MEF2A, ACSM3, HIGD1A, ZFAND2B, ATF7, ADAM10,
NKAIN2, SELENOK, GRK4, CYB5R5, POLR3H, SRSF11, SMAD7, TCP11, BLTP3A, AATF, MIR4461, PFDN2, LINC01011, MIR604, PXT1, IFT74, CDAN1, SPTAN1, IGF2R, LOC100129034, DGAT2, MRPS18C, MIR19A, OLFM3, MIR1260B,
DDO, MIR1181, MMS19, MLYCD, ADAM22, RPLP0, CSMD3, MBD6, ARB2BP, JARID2, VTA1, MANBA, GAN, KBTBD8, C2CD2, ST3GAL3, SLC15A3, PRKAB1, CDC25A, PEX12, BMPR2, PTPN7, EGR1, DPP8, RHOV,
PNN, VPS13D, TMEM139, HEATR6, RABL3, LRRC49, RTRAF, PPHLN1, PIK3C3, TGDS, RPL37, AK2, MAN1A2, CSK, SAMD4A, ESRP1, RSPRY1, FAM171B, CAMKK2, PHF21A, CBLL1, LOC283710, C19orf44, PIGN, KBTBD3,
ERICH1, AKAP1, NXPH3, FXN, LNP1, NKRF, C2orf69, MIR4665, RBMS3, ANXA11, TARS1, QKI, PDAP1, SRR, FUBP1, MRPL20, TMEM250, EXOC3, STK39, RFC3, AP1S2, AMIGO3, MIR19B1, DUS3L, BNIP1,
PPP1R12C, ROCK1P1, CTNNA3, DYNC1LI1, TULP3, UQCRC1, SREBF1, NOL9, SMARCA2, EXO1, ANKRD36B, RP9, DAGLA, ACO1, RABGEF1, CDC5L, NBEAL2, CUL4A, FLVCR2, IRF8, FRA10AC1, KATNBL1, HTATIP2, RPAP1, MYB,
PPFIBP1, EDRF1, PNKP, RPL4, ITGA4, KLHL5, SNORD89, COG6, TMEM14C, SOCS6, ASCL1, CEP19, DOT1L, RNLS, MRPS34, TMEM123, IRF2BP2, CRB2, ARMC5, SMG5, INO80B-WBP1, HECTD1, COMMD6, MAD2L1BP, SNX30,
NDUFA3, PPOX, GEMIN6, SFI1, CASD1, PPP1R3E, ISCU, TAGLN3, PTPRG, MAPK7, UMPS, IL3RA, GABRB2, TTC27, OSTM1, TGFBR1, LACTB2, MIR145, WDR77, GALNT7, IFNAR2, PI4KA, DIS3L, MTRNR2L2, EDN1,
PYCR2, MAFA, LSM5, LINC00235, GNPAT, VIRMA, MTHFSD, NUP205, MPHOSPH9, RPL36A, ATL1, CIAO2A, THEM4, NCKIPSD, CPS1, SIRT6, MAP10, MSTO1, TIGD3, ANAPC13, HNRNPLL, TTC31, LETM2, CAPZA1, RNASEK,
CSF2RB, ADNP, PSPC1, RPS4X, LOC100499194, HSPA13, OSBPL2, CUL5, MSH2, UGT1A5, CDKAL1, SNIP1, HAPSTR1, ALG13, EEFSEC, FSD2, EFNB1, MFAP3L, DDX11L2, ERH, SAMM50, VWA3B, ANO3, ADCY4, RIPOR1,
CRLF2, ALDH3A2, PARP6, NCBP2, MIR1538, LETM1, ARHGEF12, PM20D2, DUSP1, VPS45, LANCL2, POLG, TMEM50A, PLEKHM3, AKAP7, FBXO38, ITLN2, MRPL35, SH3GL1, ADGRF3, ASAH1, GLCCI1, LOC100129518, FOXJ3, DNM1L,
PPP1CC, TMLHE, OTP, KLHDC4, ALDH1B1, FAM156A, SNORD12B, ZBED8, C2orf42, SSH1, TBX21, RIPOR3, RCL1, FLJ36777, SFT2D2, GATM, GOSR1, TUT1, P2RY10, MIR3660, CD48, GATAD2A, RFC1, FGF1, SNORA41,
MAN1A1, ADHFE1, CRY2, MXD3, ADPRS, RAB12, MIR937, NUP210, AASDHPPT, SCAI, SNRPA, CNOT11, GLRX2, CRK, LPGAT1, IRF7, SNORD29, HGF, HACL1, PTPN12, EXD3, FXYD2, CRYBB2P1, PLA1A, LINC00494,
LOC100652770, MSL3, VCP, SPIN1, DYRK1B, CDS2, TOMM5, PPP2R5A, CD19, FMNL3, CTDSPL2, PPID, CDIPT, GPR108, APEX1, UBR5, KYAT3, EOLA1, ITGA1, BCKDK, MIOS, PRKCB, IMMP1L, MPPE1, PIGK,
LRRC34, COL19A1, STYK1, TCP1, HNRNPA2B1, CPD, STK36, ZBTB26, TLR6, MPEG1, SCAND1, YWHAQ, SNORD16, SMARCC2, SYTL1, MIR1281, POFUT4, IL23A, FAM53C, ST6GALNAC6, PDLIM1, VPS11, TBXAS1, RBM8A, UGT2B7,
DUSP10, SKP2, PGRMC2, SENP6, RHOA, PFKL, GAS5, ANAPC10, APH1A, TAF8, ESR2, TNPO1, NOL4L, ESR1, CLN3, RHOC, SNAP29, RPS3A, HLA-E, CERK, AGPAT3, CLCN6, OR2L13, CCSER2, MNX1,
EEF1AKMT3, DMAC2, TMEM244, C21orf91, SUMF2, RMRP, RPS20, DNAJB2, AP3M1, TGFB1, SPN, MCFD2, KIFAP3, PRND, DR1, MAP3K13, VDAC1, TBC1D32, CPTP, NCAPD2, RAB4B, SNORD45B, CHURC1-FNTB, CENATAC, PSMG3,
ACADS, ZDHHC14, COL6A4P1, ACOX1, FARSB, SLC19A2, IRF3, PDGFRL, OBI1, PIGV, EXOC3-AS1, GSK3A, RBM23, CCDC51, EIF3K, ZBTB47, UBE2D4, RMDN2, EIF4B, SIK2, VMA22, TMEM87B, PLIN3, CD52, SNORD33,
GPR101, NOA1, MIR4647, SEPTIN7, EIF3D, APPL1, MIR4703, TBCB, CERT1, SMAD5-AS1, TMEM219, CAPS2, RRAGB, STIM2, EFR3A, WNT5A, CRTC2, SLC25A23, SPTY2D1, KARS1, MCM7, EBF1, TSLIG1, GRAP2, TOMM20,
YLPM1, FDX2, INPP5B, S100A11, TERT, XRRA1, RCHY1, CBFA2T3, RPL17, DPF3, YIF1A, ABCB7, ANKRD54, G3BP2, SLAMF6, GUCD1, TTLL9, ZFP30, ZBTB33, ATRAID, RABIF, HMBS, DNAH3, TNFSF14, MED24,
PFN2, LOC143666, PSMB4, UNC119, HNRNPR, FBXO17, LAMA1, C2CD2L, IL15, MAP3K11, SPACA9, FAM13C, FRK, HIF1A-AS2, DMAC2L, TFDP2, MARS1, LYSET, ABCB6, SOX2, SIGMAR1, DNAH10, NXF1, DUSP11, LY9,
MKRN1, NUDT16, DPY19L3, ARRB1, BTBD10, WIPF2, PHKG2, FRAT1, CD22, NOG, KCNN1, MLST8, FLJ21408, KCNN2, SLC16A11, H2BC6, MIR4659B, PMVK, AGFG1, RILPL1, MIR3155A, MIR3613, SP140, LOC100131655, IDH3A,
VIM, UFM1, NOP10, TYW2, MIEF2, SSTR2, DPH7, LOC100289495, IRAG1-AS1, DUSP14, SPI1, NDUFAF3, KIF15, TMEM14A, GPR84, FZD5, PMS2, APEX2, CIMIP6, RGS6, ATP5PO, IGF2BP3, MIR769, BHLHE22, APBB3,
WDR1, RAG1, KIF23, LOC730101, NEK9, SAMD9L, ARG2, SNAPIN, LCMT2, MRPL49, HOXC4, GCC2, FBXO15, MYBL1, SKAP2, PURA, LHFPL2, AZIN1, TNFRSF11A, PTPN23, LINC00526, ACADM, ABHD3, SLC37A2, TRAPPC4,
PRKCE, ATF3, NFE2L1, SNRPD1, GATA3, RAD21-AS1, SNRPA1, STAU1, MRPL50, KLC1, ABR, CASP10, IFNGR1, APBB2, BRIX1, RNF34, ALG3, MIA3, COG1, H2AZ1, GRIA2, MIER3, MRPL16, RABGAP1, TMED7-TICAM2,
RCE1, SLC17A5, ATP6V0A1, DHRS4-AS1, FAM222B, KLHL9, ITPK1, SYT5, LSM1, MED19, ABHD15, DUSP4, SLC7A6OS, ATL2, MCRS1, THOP1, TASOR, SLC4A2, ADIRF, MR1, FBXO30, PCMT1, TNFSF10, BLTP3B, DIAPH1,
SH3TC1, SEC62, TTK, LOC643387, TRAPPC2L, DHRS7, NDUFA9, AP2A2, MTA2, MMP11, LTAP1, KCNAB2, KIAA0753, PLPP6, COP1, CCNI2, H1-4, PTTG1, RPS6KB1, UTP6, BBIP1, CAPRIN2, TMEM248, TLCD1, ATG2A,
KXD1, LOC344967, RBM42, RPAP2, MAF, PRR11, WDCP, MED15, VSTM2L, NEK2, RPL35A, STAP1, GTPBP4, PFDN1, RNF20, CPT1A, BCAS4, AKT2, CCDC85A, TET2, HHEX, PLBD2, NME7, FOSL1, SLC6A6,
MRPS17, LSM4, KCTD7, LRRK1, HCST, ORC2, SUMO1, TSHZ2, RAC2, HMOX1, GTF2H1, SCAF11, NAGA, FGL2, MS4A1, XPO1, TMCC1, CIMAP1C, CDC42, EPHB6, AGAP3, DEDD2, TBL3, VGLL2, MRPL2,
SH2D2A, ZDHHC7, SS18, DYRK1A, MEX3B, RAB6A, SIPA1, CDK19, SYT17, ANKRD34A, AAAS, NR3C2, OPN3, CCND3, DENND3, H2AC7, OGA, BDH2, NAA30, NDUFAF7, BRK1, GDE1, ASCC3, HSPA4, LOC285484,
MIR4480, NPAT, VWA5A, PTS, FILIP1, ALG11, MEOX1, SDCBP2, KCNA1, PCIF1, CTC1, BTBD8, TAF6L, RNF6, KHDRBS1, MYO1E, KIN, LYSMD1, DZIP3, TSPAN4, CDC42BPB, TCTA, POLH, PDCD1, TAL2,
RAB5IF, RALGAPA2, EPM2A, FBXO7, PTPRK, ARHGEF37, FBLN7, HTR5A, N4BP3, NDUFS1, ARPC3, FAM120C, MRPL3, DLEC1, MS4A15, RLF, MIR4707, DCUN1D2, IL19, PHYKPL, FDFT1, MEST, CNPY3, CDR2, RIBC1,
LMBRD1, RERG, CCND2, PLS1, ZC3HAV1, PSMB5, GTF2F1, SPAG1, TMEM107, NDUFA13, ERGIC2, SOX4, PBX3, MESD, ATP5ME, PSMB10, CDK17, MIR636, CD84, MIR100HG, RNF135, LOC728752, CAD, USP25, PWP2,
YIPF2, IMP4, LOC284865, IPMK, ELAVL2, HOPX, CEP57L1, SETX, SNX25, FANCM, ELN, TSG101, KPRP, TECR, POLG2, TENT4B, RSPH14, CFAP69, SH3KBP1, LINC00518, GABRA1, PATL2, MRPL17, NCLN, KHK,
FITM2, SMIM12, FBXL9P, DCTN3, PGK1, GARIN5A, GRPR, FADD, PSMG1, TMEM18, PLD1, PER2, MIR3648-1, SEPHS2, TRA2B, DAPP1, PDCD4, SLC30A1, NSG2, MIR1245B, ALOX5, KDM2A, AMACR, YJU2B, PBDC1,
NRARP, MIR320C1, NONO, GPR65, CD2BP2, SND1, SLC1A5, CCS, HEBP2, GDI2, KBTBD6, DENND6A, CPSF1, JUN, HOXA10, C21orf58, CUEDC1, MED30, ENTREP3, PHOSPHO1, ACVR2A, EML4, KLHL36, ARL11, MOSPD2,
MIR9-1, LY6E-DT, GEN1, PARD6B, BMP2, CMC2, RALBP1, CD274, GPR15LG, TOP2A, NFKBID, TOMM22, NXT2, CARD8-AS1, PANK3, NCOR1, NR4A2, MYO9B, GLO1, IMMP2L, MDFIC, ZBTB4, TK2, VPS29, TMEM252,
ZEB2-AS1, HIRIP3, RBM33, DDX28, ABRAXAS1, ATXN2, TMED7, CNBP, NPC1, P4HTM, CCDC39, SMURF1, CLTCL1, RELL2, RAD52, DLD, GRPEL2, DNAJC8, CDKN1B, ARV1, SSU72, DLX1, ABCA5, RPL32P3, NOC2L,
VPS26B, EIF2B2, CNP, LOC285626, DENND2C, TTC23, TRAPPC8, FANK1, C11orf68, CCSER1, TFE3, ENO2, LINC02389, TRAPPC14, TXNDC12, DNA2, NOTCH1, TNFAIP8, SELENOF, YRDC, EOGT, WWOX, COMMD7, HEMK2, SCAP,
SUGP2, PJA2, NAMPT, DUSP16, IDH3B, SSX2IP, PLEK, CYRIB, TEDC1, POMT1, LEMD3, SAMD1, NLRC4, RORB, CDC25C, SDCBP, SIRT5, NPAS3, GSE1, PDS5B, DCAF7, PIH1D2, PIEZO1, NUCKS1, ATXN7L3,
SPAG16, WNT2B, NARS1, CCDC34, GABPB2, PPP1R15A, ATAD2B, ADIPOR1, QRICH1, SCO2, HAUS6, H2BC13, KBTBD2, ARL6IP4, VTRNA1-3, MON2, TFEB, NUDT18, TMEM44, TBC1D8B, CWF19L2, CHAC2, CLDND1, AP4M1, ARID3B,
TRA2A, LOC100499484, ATRN, BANP, C20orf203, IL13, CACNA1E, PPT1, ST7L, MED27, H2BC10, ENGASE, FASTKD2, H2BC12, BLOC1S6, ICAM2, SLC8B1, COQ2, NRM, COASY, MIR4724, COL23A1, RAB11FIP2, EEF1G, SNORA44,
SLC67A2, PRPF6, NAGLU, EEA1, BMAL1, PICALM, SPRTN, CUL1, ADAM9, PBRM1, GTF2A1, UQCRB, TMEM62, RITA1, ARMCX3, SNORD18C, NADK2, TXNDC17, TXNRD2, SLC44A1, CDK12, TAS1R1, DNAJC4, GCG, ASB2,
ACTR3C, MAN2B1, SLFN5, HIPK2, PFDN5, DECR1, ADAMTS6, ARFGAP1, CDKL5, DNAAF2, LARP7, LINC00475, RAD23B, PENK, MYBPC2, POLR3K, MIR4505, SGO1, PNPLA4, DPP3, SYAP1, TK1, VPS72, ACSF2, LOC100132111,
GPR157, ZFAND2A, PCNX3, KLF6, ZC3H7A, ODF2, GALNT10, SAR1A, DPH5, DNAAF11, IVNS1ABP, AGMO, TRMT10A, FAM24B-CUZD1, NGLY1, TBKBP1, ST20, CAMTA1, RESF1, BPNT2, ALAS1, TMEM268, TCEAL8, PITPNM1, TRUB1,
TMEM203, SACK1D, MTRR, AGBL3, POLD1, S1PR1, FAHD1, IARS2, PPA2, PNMA1, UEVLD, HCK, OR4S1, XRCC2, CCDC110, SNX29, SASS6, BTAF1, MIR7-3HG, DDRGK1, CSDE1, RNF25, RACGAP1, AK7, PDIA4,
LOC100507462, APOL1, DAG1, METTL21A, GDAP1, CAST, DCAF12, DGAT2L6, SERINC4, CYP20A1, PCGF1, SNORD45C, C1GALT1, MIR3913-1, AMPD2, COA6, NOL12, POLDIP2, TEX10, LINC02210, CYTH1, NEMP1, MFSD2A, SNORD50A, RASGRP1,
SIK3, RAPGEF1, MIR4523, LIPT2, NEIL2, IL2RG, FNIP1, DHCR24, TRAF2, PSMD14, MTDH, NXN, SLC36A1, ATG2B, POMP, YBEY, FAM3A, BASP1-AS1, LOC643339, RNPEPL1, ACSS1, PPTC7, MARS2, ARHGEF11, OCIAD1,
EIF3L, SUCLG2, SPATA4, MIR4710, SNORA32, JPX, KDM2B, AP1G1, RYR3, VAMP1, FOXN2, CERS6, TAF5, MAPK13, SNORD48, CRLF3, SP1, PKP4, ESYT1, PPIL2, DLG2, JADE2, SURF1, PABPC4, TLCD3B,
ARHGAP30, MUCL1, ARHGAP21, SGF29, METAP1D, SYNE2, GNL3L, EFCAB14, UPK2, TP53RK, SIGLEC15, H2BC18, DCBLD1, SCRN1, AGA, CENPS, RNF13, MICU2, TMPPE, UBL3, CIMAP3, TMEM37, GID8, MIR497, ARMCX5-GPRASP2,
FARSA, CLEC16A, WDR31, GAREM1, IFT25, HNRNPH3, MAML2, RIIAD1, COPS7B, C5orf34, PDRG1, POLR2E, UQCC3, APH1B, STYX, IL10RA, AGFG2, RNFT1, SMURF2, PAQR8, COX6C, SLC35E4, NAXD, FAAP100, MED9,
TMX4, TAF4, MARCHF9, INSIG2, ZFAND6, EIF1AD, TRAK2, MIR3150B, PSMC3IP, TTBK2, SNORD44, HOXD12, TRIM13, FAM199X, STIL, PTTG1IP, NME5, ALCAM, GPATCH2L, SLC30A4, DNAI1, ADM, MRPL36, RPS21, STRADA,
KLF16, MAN2A2, USP4, METTL18, SERF2-C15ORF63, NDRG3, GNAI1, GPR132, FLOT2, FAM167B, ARMC8, CMC4, CC2D2A, PPP2CB, PARP9, SBDS, TLDC2, RND3, ARL5A, TYW1B, NDUFV2, SRPK1, MYO1F, CPSF7, VAPA,
ETV5, SMIM29, DHFR2, OCIAD2, XPR1, ASPH, TRIT1, MCM5, ETFB, LCK, MREG, LHFPL7, HACD2, IL12RB2, NOP58, MIR766, CWF19L1, USP31, CAGE1, LINC00574, CERCAM, IRGM, MIR223, ELMOD3, LENG1,
FIMP1, JHY, AIMP1, EXD1, OTX1, NPL, TUBA1C, LIG4, SLC30A5, PLK4, AVEN, ACTL6A, PRELID1, SNORA71E, DRAP1, EIF2AK3, LMTK3, MIR4714, GH1, GNPTAB, BLNK, ZBTB44, COL1A2, FAM220A, H4C9,
GALC, HEXD, CD300A, SPIB, WDR35, ENTPD7, DDOST, ST7, HDDC2, CIMIP5, ALG10B, ORAI3, SNU13, RPS9, NFYB, NLN, LSM14A, RBAK, AKAP13, MAPK6, MEF2B, MIR146A, MOB3C, ATP5PF, SCARF1,
RNF38, JADE1, ACADVL, APC, PIK3R1, UBLCP1, PBXIP1, GABARAP, ZBED8L, ANP32A, CTBS, UBE2T, NFX1, SNX3, RHPN1-AS1, IGHMBP2, H4C13, TTF2, BAG5, NTRK1, RAD1, PRMT7, CHCHD1, ESAM, ARID4A,
PHF19, GEMIN2, SLX4IP, RAE1, SLC12A9, SNORD38B, FXR2, USP33, TRIM21, ATP6V0D1, GPATCH8, GTF2A2, H2BC14, DDX5, USP36, RASGRP4, MBNL1, SKIL, UFSP1, SNW1, SKA3, ABCD4, CNDP2, TATDN1, KDSR,
PRDM15, PAPOLG, SPOUT1, DAGLB, PPP1CB, ARRB2, COMTD1, TOM1L2, TYSND1, H3C4, BATF, GSDMD, ADCK5, KLHL24, SNRNP40, ARMC2, GEMIN5, MAPKAPK5, DEPDC4, NRDE2, PPM1B, ABHD12, PPIEL, BORA, SEPTIN8,
RGL1, LOC100507501, ZBED11, TOP3A, LOC157273, TBC1D2B, RNASEK-C17orf49, FBXL15, FIS1, PRPF39, EMX1, TMEM184C, CD96, ZFAND4, DUSP22, PLK1, PDCD11, FAM217B, CAB39, CENPE, ZDHHC12, BMS1, BUD13, CD79B, FBXO11,
ACTR2, MYRF-AS1, ABHD13, UBE2H, KIAA2013, BAG2, MRPL19, TMEM80, SLC35B3, POLM, SNORD18A, ARHGEF3, DEXI, PIGM, SZT2, PHF20, SLC16A14, MAPK10, PI4K2A, CEP57, SLC2A5, PLAA, GTF2IRD1, CHM, KNOP1,
LAMTOR4, TANGO2, KLHDC3, MRFAP1, ODAD1, HADHB, LMBRD2, DEF6, SF3B4, ITPR2, ZFP3, CCDC97, SPR, LINGO1, TMEM126B, ABCC4, EMC8, IRS1, POC1B-GALNT4, CALCOCO1, CAPN10, NPAS4, MIR4471, FBN1, PHF10,
CEP70, EIF4ENIF1, TMEM258, ANXA2, RPL12, UVRAG, TFIP11, NBEA, FASN, PET100, EGR2, U2AF2, TPR, KLF12, USP9X, MIR4738, RIGI, SMIM45, CPEB4, GIMAP8, CSF1, NDUFB10, PRXL2B, SEPSECS, SLC25A5,
MIR3148, PPIH, PLPP1, LPCAT4, KLF10, MIR1204, MPC2, CDCA8, MYC, UGDH, H3-3A, BRAF, USP1, DUSP23, STK24, TOP3B, NCSTN, DNAAF5, SPOP, TPI1P2, BEND6, ACTL10, STAM2, ENOPH1, SEPTIN6,
PXYLP1, DTX3L, TNRC6A, RPP14, SECISBP2, PRDX6, SLC29A2, SNORD1C, SMAD5, TCF25, LOC728024, ST20-AS1, CD37, SNORD38A, CFAP53, UBE2G2, SCAMP5, CENPM, LCLAT1, TRMT112, MGAT2, PPP1R9B, MIR663A, ANKRD2, CWC15,
MOGAT2, TGFB1I1, FASTKD1, SNHG32, VAMP8, H2BC8, MAPRE1, COG2, SMC2, HLA-DRB5, MTIF3, LOC100289230, SNORD68, POGLUT1, ZBTB5, EEF2K, USP46, PEMT, MAGED2, TCL1A, LOC152225, C12orf42, SLC39A11, EIF3H, FLVCR1,
SSR1, ZFAND5, MAP3K7CL, SLC25A30, ELP5, NDUFB3, CCDC175, PDE8A, PRRT3, SPRY1, SNN, CEP85, UFSP2, MIR1282, TRAPPC6B, LOC100505622, TMEM231, CACTIN, APBB1IP, STX11, PIAS1, CMTM3, USP13, HDIP1, GNMT,
RPL39L, CCDC88A, MYOM3, NUP42, AMMECR1L, SLC1A4, RCSD1, TOB2P1, PDE4DIP, SIRT2, TNFSF9, RPL23, MIR4797, SRGN, ITGB7, DDX52, QDPR, FOXJ2, SAFB2, TMCO4, FUCA1, HAUS5, RPL10A, ARSK, RTN2,
MRRF, WHAMM, HES3, CRACR2A, TXN, BAD, BBLN, MIR3945, PCDHGB3, SRSF5, ID3, RAN, HPS6, CACYBP, DEPDC1, LEPROT, PLA2G6, SAT1, HAX1, HOXC6, SLC12A4, USP5, SF3A1, VPS28, PUM3,
IRAK1BP1, SS18L1, HCFC2, C19orf48P, NKAPP1, RBM25, MIR3655, PRDX3, TNFRSF13B, FOXN3, MYEF2, C3orf18, IFT172, MICAL1, CYC1, HINFP, NDUFAF2, SCARNA2, PRR12, TRIP11, GLTPD2, TMEM51, RDH11, AMER2, TMEM41B,
SNTB1, KCNK18, PRPF38A, DALRD3, TIMELESS, INTS7, TBC1D13, RALB, GPALPP1, LOC646938, MFSD6, CMAS, ABI3, KCTD9, PLSCR1, LINC00339, TBC1D19, LANCL1, TMEM169, ARHGAP4, ARHGAP17, ILF3, NUDT21, RPL27A, RPS12,
CFAP276, TP53INP1, SNORD58C, CHTOP, PPP2R3C, PIN4, CASKIN2, FBXO25, GDI1, AGO2, VPS4B, HORMAD2, LOC728084, LOC100506801, CDCA7L, SPACA5, MAP4K1, C5orf52, TMEM79, MRPL55, MTHFD2L, NUP58, RNF169, AQP3, MYCBP2,
INSIG1, CKAP2, FAM219A, PTER, SNORD36C, OTUD5, SESTD1, HNRNPA1, SRF, NDUFV3, GSTM4, FOS, FBF1, PIGL, C22orf39, ARHGAP9, SPATA2L, CA13, BTN2A1, UBE2F, PIGY, ZBTB10, ST7-OT4, DAZAP1, MED1,
MIR153-1, FGF8, RALY, TTC4, ANXA7, NCOA6, DKC1, YIPF4, FTL, HEMK1, SNORD52, PRKAA1, UNC79, GSPT2, LY6E, MOB1A, TMEM51-AS1, FAAH2, LOC100505549, CIP2A, LMNB2, CDK5RAP2, LINC03042, MIR130B, GSR,
FLVCR1-DT, PRMT6, CHD3, APMAP, RBM12B-AS1, R3HCC1, RNF103, SGTB, TGFB3, LOC100130950, SNHG1, ZBTB17, FAM24B, MRPL14, CTCF, DNAAF4-CCPG1, CMTM6, PPP2R5B, YPEL2, TBC1D5, GRB2, CNOT12, DMAP1, LUC7L2, RABGGTA,
FMC1, PRPSAP2, ZBTB43, CNIH1, IPO8, TRPC3, TBC1D17, RPL7L1, PIGF, APOBEC3F, SAMD8, LOC730668, CLTB, XPO7, SUN2, RAD51AP2, ANKHD1, GNB1, SERBP1, NELFA, TEX2, SNORA7B, WBP2, OR6K3, PPP4R3B,
MGAT4B, ADAM17, WNT5B, SNORD15B, REC8, NAP1L4, WSB2, RAB28, TGM2, MCM2, NPR1, SEC14L1, KLHL20, HES7, TAF5L, ATP5MC3, EIF2AK1, C2orf68, E2F6, SERINC1, PTGFRN, UBA3, TMT1A, IFI6, HIKESHI,
CWC25, AP1S3, KANSL2, USP15, CDKN3, DUSP7, PURG, DOCK11, NTAQ1, CABLES2, LOC100130992, TTC22, RNF166, MTAP, PTEN, MAP9, CAMTA2, GIT1, CETN4P, OARD1, VDAC3, U2AF1L4, LDB1, STRN, TGFBR2,
ANKMY2, TRIM33, HERC3, METTL1, LOC81691, SLMAP, CMIP, LINC01465, KLHDC10, LYST, CAND1, CPED1, FAAP24, GPRIN3, TSN, MRM1, TPGS2, BTG3, TLE5, EDEM2, VTI1A, CSRP1, RNF113A, EMC1, FKTN,
TMEM223, ERO1B, KCTD16, RIOX1, SEC24C, BMP2K, INTS2, CEP15, TXLNG, MIR612, CSTF2T, DNAJC30, LSP1, CALHM6, MRPL28, PDK3, HOXA1, SLC2A3, INTS9, MIR4449, SAYSD1, BCL6, RBSN, PRDM2, WDFY1,
DPY19L2P2, MIR155, DPYD, PDF, MIR3158-1, RAPGEF6, STARD13, RAD17, JMY, PIP4P1, NUMA1, ATG3, PPP2R1B, DNAJC18, PGM2, VTRNA2-1, DCANP1, ATP6V1F, PCDHGC3, INTS5, CPEB2, CCDC134, CHCHD10, CCDC38, ZBTB1,
TPMT, GSTT1, GORAB, PRCC, SERTAD2, MPZL1, CYRIA, PARP14, LPCAT3, MGAT3, HPD, SCAND3, STAG3L4, CCDC142, GLRA2, UBN2, ARHGDIB, F11R, SRSF7, COQ10B, POU2AF1, IPO11, PPP1R37, CASP7, YEATS2,
SART1, SIRAL2, PTGR3, TNFSF11, KIF20B, CLSPN, LOC100289361, SQLE, SMARCA4, CDKN2B, BIRC5, MRPL24, TRIP13, EAF1, PLEKHG2, FSBP, ATP2A2, SERINC5, MELK, OFD1, GLT8D1, RPRD2, IFI30, ZFAS1, KDM5B,
TTLL3, CRAMP1, HMGN2, RANBP2, GTSE1-DT, TFAP4, ERGIC1, UBR1, EXOC7, AK9, LACTB, DDX3X, MAST3, CCDC14, CACUL1, FIP1L1, LOC100505715, JDP2, SMARCC1, ARHGAP11B, WRAP53, NRF1, GALNT3, POC1A, MCU,
LOC100131564, POLR1B, MRPL53, ZDHHC15, SNORD70, MRPS6, LOC400927, DCTN6, ITGA9, HSP90AB1, GLA, ARNT, LOC100270804, AP2M1, CLECL1, DDX1, GPD2, NISCH, CFL2, SNORA65, USP11, TDRKH, ACSL1, KIAA1586, SMPD4,
OSR2, GAD1, USP38, MRPL9, SPIN4, TMC6, LSG1, LRP2, ALG6, PFKP, VRK3, LMBR1L, SMCHD1, PDZD8, SNORA24, PSEN1, EGR4, RAMP2, PRKX, PEX7, IER3, SEC24A, NDUFA7, NRON, RNF41,
IP6K2, SRFBP1, ABCD1, WDR11, NBPF3, ABHD6, TAF4B, MRPL18, CYREN, ARAP2, FOXO4, MED23, DCUN1D5, SLC39A9, SURF4, LOC440600, VAMP4, CYB561, LOC257396, PPFIA1, BOLA3, PREPL, SNRPB2, CCDC28A, ATF4,
AGPS, CLDN1, CFAP70, H3C6, MIR22HG, PNPLA2, LOC554206, PYROXD1, AKT1S1, RB1CC1, SIN3A, FAM174C, HDAC10, SLC25A38, LINC00467, RNF214, LIN7A, SARS2, EEF1B2, MFSD8, SLC25A32, SDHA, PCNA-AS1, AARS2, KBTBD7,
A4GALT, RCN1, NRIP1, EPC1, JMJD1C, RTF2, TNFAIP1, TFB1M, IL4, TOPBP1, SNORD42A, FIZ1, CFAP298, CCNF, OAS2, OTUD7B, FBXW11, CAPZA2, ARMC1, COPG2, PNRC2, SLC41A3, SLC18B1, PKIA, EPRS1,
MSRB1, KRI1, ELL2, TMEM208, HAAO, NOCT, PTPN14, RDH14, CCDC167, PEX14, SRRM1, SRSF6, GRK5, CACNA1S, IGF1, RAB33A, PLAGL1, GHDC, ADAMTSL2, PIGZ, MGME1, SLC35A3, SRRM2, CORO7-PAM16, RPL41,
KIF2A, COIL, ZBTB14, CD81, COL16A1, SNORD65, C8orf76, LOC100131289, ARID2, CCP110, KCND1, CCL5, FPGT, TNFRSF10D, SAP30, TSNAXIP1, RABEP2, NEMF, ETNK1, NUBP2, MFAP3, KIAA0586, MIR3692, THOC5, DNAH7
